# myoblast migration

Organism: Homo sapiens
Source: Harmonizome dataset GO Biological Process Annotations 2023
Set type: biological process
Association: gene-biological process associations from curated gene annotations
Measurement: association by literature curation

The orderly movement of a myoblast from one site to another, often during the development of a multicellular organism. A myoblast is a cell type that, by fusion with other myoblasts, gives rise to the myotubes that eventually develop into skeletal muscle fibers. (Gene Ontology, GO_0051451)

Genes (8):
- AKIRIN1 (akirin 1)
- ANXA1 (annexin A1)
- ITGB1BP1 (integrin subunit beta 1 binding protein 1)
- MEGF10 (multiple EGF like domains 10)
- MSTN (myostatin)
- ROCK1 (Rho associated coiled-coil containing protein kinase 1)
- SIX1 (SIX homeobox 1)
- THBS4 (thrombospondin 4)

Link: http://amigo.geneontology.org/amigo/term/GO_0051451
